Organism: Homo sapiens
Source: miEAA, miRPathDB Reactome mature

microRNAs (2):
- hsa-miR-24-3p
- hsa-miR-615-3p

microRNA set: Removal of the Flap Intermediate from the C-strand
